Organism: Gallus gallus
Source: Gene Ontology annotations
Aspect: biological process
Evidence codes: IBA biological aspect of ancestor; IEA electronic annotation

Genes annotated directly (3):
- FMR1 (Fragile X messenger ribonucleoprotein 1): involved in, IBA
- FXR1 (FMR1 autosomal homolog 1): involved in, IBA
- NEURL1 (neuralized E3 ubiquitin protein ligase 1): involved in, IBA; IEA

GO term: positive regulation of long-term neuronal synaptic plasticity
A process that increases long-term neuronal synaptic plasticity, the ability of neuronal synapses to change long-term as circumstances require. Long-term neuronal synaptic plasticity generally involves increase or decrease in actual synapse numbers.
Identifier: GO:0048170
Synonyms: up regulation of long-term neuronal synaptic plasticity; up-regulation of long-term neuronal synaptic plasticity; upregulation of long-term neuronal synaptic plasticity
Parent terms: is a regulation of long-term neuronal synaptic plasticity; is a positive regulation of neurogenesis
